Set: RNA modification (GO:0009451)
Species: Drosophila melanogaster
Database: FlyEnrichr library GO Biological Process 2018
Set type: genes annotated to a Gene Ontology biological process

Genes (26):
- Adar (Adenosine deaminase acting on RNA)
- Adat1 (Adenosine deaminase, tRNA-specific 1)
- AlaRS (Alanyl-tRNA synthetase)
- AlaRS-m (Alanyl-tRNA synthetase, mitochondrial)
- bin3 (bicoid-interacting protein 3)
- CG11109 (uncharacterized protein)
- CG1239 (uncharacterized protein)
- CG15014 (uncharacterized protein)
- CG31381 (uncharacterized protein)
- CG4045 (uncharacterized protein)
- CG5292 (uncharacterized protein)
- CG8545 (uncharacterized protein)
- CG8939 (uncharacterized protein)
- Hen1 (Hen1 methyltransferase)
- l(2)10685 (lethal (2) 10685)
- Mettl14 (Methyltransferase like 14)
- Mettl3 (Methyltransferase like 3)
- Mrm2 (Mitochondrial rRNA methyltransferase 2)
- Nop60B (Nucleolar protein at 60B)
- Nsun2 (NOP2-Sun domain family, member 2)
- Nsun5 (Nop2/Sun-like domain containing protein 5)
- Pus7 (Pseudouridine synthase 7)
- Tet (Ten-Eleven Translocation (TET) family protein)
- THG (tRNA-histidine guanylyltransferase)
- Trm7-32 (tRNA methyltransferase 7-32)
- Trm7-34 (tRNA methyltransferase 7-34)
